MOXD1
Homo sapiens, miEAA, miRTarBase mature

microRNAs (3):
hsa-miR-21-5p hsa-miR-591 hsa-miR-96-5p
